Organism: Homo sapiens
Source: DGIdb

Targets (5):
- TP53 (tumor protein p53): JAX-CKB
- RB1 (RB transcriptional corepressor 1): JAX-CKB
- CDK1 (cyclin dependent kinase 1): inhibitor; ChEMBL, GuideToPharmacology
- CDK2 (cyclin dependent kinase 2): inhibitor; ChEMBL, GuideToPharmacology
- CDK4 (cyclin dependent kinase 4): inhibitor; ChEMBL, GuideToPharmacology

Compound: R547
